# PD232815

Organism: Homo sapiens
Source: Probes & Drugs

Targets (4):
- FBXO3 (F-box protein 3): biochemical pActivity 4.5
- GAA (alpha glucosidase): biochemical pActivity 4.5
- POLB (DNA polymerase beta): biochemical pActivity 4.05
- FTL (ferritin light chain): biochemical pActivity 4.85
